HSPA1A (Homo sapiens): relations recorded in curated interaction databases (part 1 of 3)

HSPA1A interacts with AAAS (BioGRID) [PMID 32687490]; AAK1 (BioGRID) [PMID 32687490]; AAMDC (BioGRID) [PMID 32687490]; AAR2 (BioGRID) [PMID 28515276]; AARS1 (BioGRID/HPRD) [PMID 16263121, 32687490]; AARSD1 (BioGRID) [PMID 32687490]; AATK (BioGRID) [PMID 35384245]; ABCF1 (BioGRID) [PMID 32687490]; ABI2 (BioGRID) [PMID 33961781]; ABL2 (BioGRID) [PMID 33961781]; ABLIM1 (BioGRID) [PMID 32687490]; ABRAXAS2 (BioGRID) [PMID 32687490]; ACACA (BioGRID) [PMID 32687490]; ACADVL (HPRD) [PMID 16212417]; ACBD5 (BioGRID) [PMID 34079125]; ACE2 (BioGRID) [PMID 36584595]; ACIN1 (BioGRID) [PMID 32687490]; ACLY (BioGRID) [PMID 35831314]; ACO1 (BioGRID) [PMID 32687490]; ACOT7 (BioGRID) [PMID 32687490, 35831314]; ACTB (BioGRID/HPRD) [PMID 12963728, 16212417, 35831314]; ACTC1 (BioGRID) [PMID 30890647]; ACTG1 (HPRD) [PMID 16212417, 16263121]; ACTG2 (HPRD) [PMID 16212417]; ACTL6A (BioGRID/HPRD) [PMID 12963728, 32687490].
HSPA1A interacts with ACTN1 (HPRD) [PMID 16263121]; ACTN4 (BioGRID/HPRD) [PMID 16212417, 32687490, 35831314]; ACTR1A (BioGRID) [PMID 32687490]; ADAMTS17 (BioGRID) [PMID 33961781]; ADAR (BioGRID) [PMID 32687490]; ADGRG2 (HPRD) [PMID 12167701]; ADISSP (BioGRID) [PMID 32687490]; ADRB2 (BioGRID) [PMID 23798571]; ADRM1 (BioGRID) [PMID 27114451, 32687490, 35831314]; ADSS2 (BioGRID) [PMID 27684187, 32687490]; AFG2B (BioGRID) [PMID 28514442, 33961781]; AGFG1 (BioGRID) [PMID 33961781]; AGO2 (IntAct/BioGRID) [PMID 23741051, 35831314]; AGO4 (IntAct/BioGRID) [PMID 19167051]; AGPS (BioGRID) [PMID 32687490]; AGR2 (BioGRID) [PMID 30575818]; AHCY (IntAct/BioGRID) [PMID 28877994, 32687490]; AHNAK (BioGRID) [PMID 32687490, 35831314]; AHNAK2 (BioGRID) [PMID 32687490]; AHSA1 (BioGRID) [PMID 26693507]; AIFM1 (IntAct/BioGRID/HPRD) [PMID 11533664, 12930708, 29568061]; AIMP1 (BioGRID) [PMID 35831314]; AIMP2 (BioGRID) [PMID 31792442, 35546148]; AIRE (BioGRID) [PMID 23443559]; AK6 (BioGRID) [PMID 32687490].
HSPA1A interacts with AKAP1 (BioGRID) [PMID 34079125]; AKT1 (BioGRID) [PMID 31980649]; AKT1S1 (BioGRID) [PMID 33961781]; AKTIP (BioGRID) [PMID 27512140]; ALB (HPRD) [PMID 16212417]; ALCAM (BioGRID) [PMID 32687490]; ALDH16A1 (BioGRID) [PMID 32687490]; ALDH1B1 (BioGRID) [PMID 35831314]; ALDH3B1 (BioGRID) [PMID 33961781]; ALDOA (BioGRID/HPRD) [PMID 16263121, 32687490]; ALDOC (BioGRID) [PMID 22863883]; ALK (BioGRID) [PMID 35384245]; ALKBH3 (BioGRID) [PMID 33961781]; AMBRA1 (BioGRID) [PMID 37689310]; AMOT (BioGRID) [PMID 33961781]; ANAPC10 (HPRD) [PMID 15456888]; ANAPC2 (BioGRID) [PMID 34079125]; ANG (IntAct) [PMID 28777577]; ANKDD1A (BioGRID) [PMID 33961781]; ANKHD1 (BioGRID) [PMID 33961781]; ANKK1 (BioGRID) [PMID 33961781]; ANKRD13A (BioGRID) [PMID 32687490]; ANKRD17 (BioGRID) [PMID 32687490, 33961781]; ANKRD28 (BioGRID) [PMID 33961781]; ANKRD44 (BioGRID) [PMID 33961781].
HSPA1A interacts with ANKRD55 (BioGRID) [PMID 31620119]; ANO7 (BioGRID) [PMID 32176628]; ANP32B (HPRD) [PMID 16212417]; ANXA1 (IntAct/BioGRID) [PMID 23754495, 32687490]; ANXA2 (BioGRID) [PMID 32687490]; ANXA4 (BioGRID) [PMID 32687490]; ANXA6 (BioGRID) [PMID 32687490]; AP1G1 (BioGRID) [PMID 32687490]; AP2M1 (BioGRID) [PMID 19380743, 24189400, 32687490]; AP3S1 (BioGRID) [PMID 32687490]; AP5Z1 (BioGRID) [PMID 33961781]; APAF1 (IntAct/HPRD) [PMID 10934467]; APBB1 (IntAct) [PMID 24284412]; APEH (BioGRID) [PMID 32687490]; APEX1 (IntAct/BioGRID/HPRD) [PMID 10629618, 11133992, 20808282, 32687490]; APMAP (BioGRID) [PMID 32687490]; APOB (HPRD) [PMID 9252351]; APOBEC3B (BioGRID) [PMID 32687490]; APOL2 (BioGRID) [PMID 32687490]; AR (BioGRID) [PMID 1540595, 20048054]; ARAF (BioGRID) [PMID 31980649]; ARF3 (BioGRID) [PMID 32687490]; ARFGAP1 (BioGRID) [PMID 32687490]; ARFGAP2 (BioGRID) [PMID 33961781]; ARFGAP3 (BioGRID) [PMID 33961781].
HSPA1A interacts with ARFIP1 (BioGRID) [PMID 33961781]; ARFIP2 (BioGRID) [PMID 33961781]; ARHGAP1 (BioGRID) [PMID 32687490, 35831314]; ARHGAP18 (BioGRID) [PMID 35271311]; ARHGAP24 (BioGRID) [PMID 36168627]; ARHGAP35 (BioGRID) [PMID 33961781]; ARIH1 (BioGRID) [PMID 32687490]; ARIH2 (BioGRID) [PMID 31253590]; ARK2N (BioGRID) [PMID 33961781]; ARL2 (BioGRID) [PMID 32687490]; ARL3 (BioGRID) [PMID 32687490]; ARMC1 (BioGRID) [PMID 33957083, 33961781]; ARMC5 (BioGRID) [PMID 35687106]; ARNT (BioGRID) [PMID 27684187, 33961781]; ARPIN (BioGRID) [PMID 32687490]; ARRB1 (IntAct/BioGRID) [PMID 17620599]; ARRB2 (IntAct/BioGRID) [PMID 17620599]; ASAP1 (BioGRID) [PMID 32687490]; ASAP3 (BioGRID) [PMID 28514442, 33961781]; ASB10 (BioGRID) [PMID 23901248, 24337577]; ASB16 (BioGRID) [PMID 24337577]; ASH2L (BioGRID/HPRD) [PMID 12670868, 31076518]; ASNS (BioGRID) [PMID 32687490]; ASXL1 (BioGRID) [PMID 36180891]; ASXL2 (BioGRID) [PMID 36180891].
HSPA1A interacts with ASXL3 (BioGRID) [PMID 36180891]; ATAD1 (BioGRID) [PMID 32687490]; ATAD3A (BioGRID) [PMID 32687490]; ATF1 (BioGRID) [PMID 29884807]; ATG3 (BioGRID) [PMID 33961781]; ATL2 (BioGRID) [PMID 32687490]; ATP1A1 (BioGRID) [PMID 32687490, 35681168]; ATP2A2 (BioGRID) [PMID 32687490]; ATP5F1A (BioGRID) [PMID 22939629, 35831314]; ATP5PD (BioGRID) [PMID 32687490]; ATP6V1E1 (BioGRID) [PMID 32687490]; ATXN1 (IntAct/BioGRID/HPRD) [PMID 16713569, 25959826, 32814053]; ATXN10 (BioGRID) [PMID 22863883]; ATXN2 (BioGRID) [PMID 35831314]; ATXN3 (BioGRID) [PMID 29111377, 32687490]; AUP1 (BioGRID) [PMID 32687490]; AURKA (BioGRID) [PMID 23443559]; AURKB (BioGRID) [PMID 23443559, 36736316]; AXL (BioGRID) [PMID 23629654, 31980649, 35384245]; AZGP1 (BioGRID) [PMID 32687490]; BAD (BioGRID) [PMID 31980649]; BAG1 (IntAct/BioGRID/HPRD) [PMID 11101523, 11231577, 14517289, 19229298, 34428256]; BAG2 (IntAct/BioGRID/HPRD) [PMID 9873016, 18457437, 28042827, 30021884, 32687490, 33961781]; BAG3 (IntAct/BioGRID/HPRD) [PMID 9873016, 10980614, 11527400, 19229298, 21252941, 23824909 and 6 more]; BAG4 (IntAct/BioGRID/HPRD) [PMID 11527400, 25036637, 32296183, 34133714].
HSPA1A interacts with BAG5 (IntAct/DIP/BioGRID) [PMID 20223214, 24510904, 32850835, 33957083]; BAG6 (BioGRID) [PMID 11230127]; BAIAP2 (BioGRID) [PMID 32687490]; BAIAP2L1 (BioGRID) [PMID 32687490]; BANF1 (BioGRID) [PMID 19759913]; BAP1 (BioGRID) [PMID 20805357, 35446349]; BAX (BioGRID) [PMID 32687490]; BCAP31 (BioGRID) [PMID 34079125]; BCAS2 (BioGRID) [PMID 32687490]; BCCIP (BioGRID) [PMID 32687490]; BCL2 (BioGRID/HPRD) [PMID 10354271]; BCL2L12 (IntAct) [PMID 19376117]; BCL9 (BioGRID) [PMID 31073027]; BCORL1 (BioGRID) [PMID 33961781]; BECN1 (BioGRID) [PMID 23569248]; BET1 (IntAct/BioGRID) [PMID 29568061]; BMI1 (BioGRID/HPRD) [PMID 12167701, 24457600]; BMS1 (BioGRID) [PMID 32687490]; BMX (BioGRID) [PMID 31980649]; BNIP2 (IntAct/BioGRID) [PMID 23414517]; BOP1 (BioGRID) [PMID 32687490]; BORCS6 (BioGRID) [PMID 34079125]; BPNT1 (BioGRID) [PMID 32687490]; BRAF (IntAct/BioGRID) [PMID 17979178, 27684187, 31980649]; BRAP (BioGRID) [PMID 32687490].
HSPA1A interacts with BRCC3 (BioGRID) [PMID 32687490]; BRD4 (BioGRID) [PMID 31239290, 33961781]; BRD7 (BioGRID) [PMID 30940648]; BRD8 (HPRD) [PMID 12963728]; BRSK1 (HPRD) [PMID 16306228]; BSDC1 (BioGRID) [PMID 33961781]; BTF3 (BioGRID) [PMID 32687490, 33644029]; BTRC (BioGRID) [PMID 36199071]; BUB1B (BioGRID) [PMID 33961781]; C11orf58 (BioGRID) [PMID 32687490]; C15orf39 (BioGRID) [PMID 33961781]; C17orf49 (BioGRID) [PMID 20850016]; C1QBP (HPRD) [PMID 16212417]; C1orf198 (BioGRID) [PMID 33961781]; C1orf52 (BioGRID) [PMID 33961781]; C3orf38 (BioGRID) [PMID 33961781]; C9orf40 (BioGRID) [PMID 33961781]; CACNA1E (HPRD) [PMID 16543726]; CADM1 (BioGRID) [PMID 32687490]; CALCOCO2 (BioGRID) [PMID 33545068]; CAND1 (BioGRID) [PMID 21145461]; CAP1 (BioGRID) [PMID 35831314]; CAPN1 (BioGRID) [PMID 32687490]; CAPN2 (BioGRID) [PMID 32687490]; CAPZA1 (BioGRID) [PMID 32687490].
HSPA1A interacts with CAPZB (BioGRID) [PMID 32687490, 35271311]; CARHSP1 (BioGRID) [PMID 22939629]; CARS1 (BioGRID) [PMID 35831314]; CASP14 (BioGRID) [PMID 32687490]; CAST (BioGRID) [PMID 35831314]; CAV1 (BioGRID) [PMID 32687490]; CAVIN1 (BioGRID) [PMID 32687490]; CBFB (BioGRID) [PMID 33961781]; CBL (BioGRID) [PMID 19380743]; CBX3 (BioGRID) [PMID 32687490]; CBX4 (HPRD) [PMID 12167701]; CCAR2 (BioGRID) [PMID 35831314]; CCDC117 (BioGRID) [PMID 33961781]; CCDC142 (BioGRID) [PMID 33961781]; CCDC47 (BioGRID) [PMID 32687490]; CCDC50 (BioGRID) [PMID 32687490]; CCNF (BioGRID) [PMID 33729478]; CCNI2 (BioGRID) [PMID 26186194]; CCT2 (BioGRID) [PMID 32687490]; CCT4 (BioGRID) [PMID 32687490]; CCT5 (BioGRID) [PMID 32687490]; CCT6A (BioGRID) [PMID 32687490]; CCT7 (BioGRID) [PMID 32687490]; CCT8 (BioGRID) [PMID 35831314]; CD63 (BioGRID) [PMID 32687490].
HSPA1A interacts with CD74 (IntAct) [PMID 24428437]; CD96 (BioGRID) [PMID 26186194, 28514442, 33961781]; CDA (BioGRID) [PMID 32687490]; CDC20 (BioGRID) [PMID 23443559]; CDC34 (BioGRID) [PMID 29564676]; CDC37 (BioGRID/HPRD) [PMID 16306228, 24189400]; CDC37L1 (BioGRID) [PMID 11413142]; CDC42 (BioGRID) [PMID 32687490]; CDCA5 (BioGRID) [PMID 31010829]; CDH1 (IntAct/BioGRID/HPRD) [PMID 16212417, 25468996]; CDK2 (BioGRID) [PMID 32687490]; CDK5RAP3 (BioGRID) [PMID 32687490]; CDK7 (IntAct/BioGRID) [PMID 29568061, 36042349]; CDK8 (IntAct) [PMID 29568061]; CDK9 (BioGRID/HPRD) [PMID 10617616, 26209609, 27684187]; CDKN1A (BioGRID) [PMID 23443559]; CDV3 (BioGRID) [PMID 32687490, 33961781]; CEP170 (IntAct/BioGRID) [PMID 26638075]; CEP250 (BioGRID) [PMID 23443559]; CEP57 (BioGRID) [PMID 23443559]; CEP72 (BioGRID) [PMID 23443559]; CEP76 (BioGRID) [PMID 23443559]; CER1 (BioGRID) [PMID 26186194, 28514442, 33961781]; CFAP298 (BioGRID) [PMID 33961781]; CFAP36 (BioGRID) [PMID 32687490].
HSPA1A interacts with CFAP52 (HPRD) [PMID 15967112]; CFDP1 (BioGRID) [PMID 33961781]; CFL1 (BioGRID) [PMID 32687490]; CFTR (IntAct/BioGRID) [PMID 17110338, 22038833, 26618866]; CHD3 (BioGRID) [PMID 28977666]; CHD4 (BioGRID) [PMID 28977666]; CHMP2B (BioGRID) [PMID 32687490]; CHMP4B (BioGRID) [PMID 32687490]; CHMP7 (BioGRID) [PMID 32687490]; CHORDC1 (BioGRID) [PMID 32687490]; CHTOP (BioGRID) [PMID 32687490]; CIC (BioGRID) [PMID 29844126]; CKAP4 (BioGRID) [PMID 34079125]; CLCC1 (BioGRID) [PMID 32687490]; CLIC4 (BioGRID) [PMID 32687490]; CLPX (BioGRID) [PMID 32687490]; CLTA (BioGRID) [PMID 32687490, 33957083, 35271311]; CLTB (BioGRID) [PMID 35271311]; CLTC (IntAct/BioGRID) [PMID 26496610, 32687490, 33957083]; CLUAP1 (BioGRID) [PMID 29615496]; CLUH (BioGRID) [PMID 32687490]; CNN2 (BioGRID) [PMID 32687490]; CNN3 (BioGRID) [PMID 32687490, 33961781]; CNTNAP1 (BioGRID) [PMID 30792309]; CNTRL (IntAct/BioGRID) [PMID 26638075].
HSPA1A interacts with COL1A1 (BioGRID) [PMID 32687490]; COL8A1 (BioGRID) [PMID 33961781]; COLEC10 (HPRD) [PMID 16236267]; COMMD10 (BioGRID) [PMID 32687490]; COMMD9 (BioGRID) [PMID 32687490]; COPB2 (BioGRID) [PMID 32687490]; COPG1 (BioGRID) [PMID 32687490]; COPS2 (BioGRID) [PMID 32687490]; COPS5 (IntAct/BioGRID) [PMID 18850735, 21145461]; COPS6 (BioGRID) [PMID 21145461, 32687490]; CORO1B (BioGRID) [PMID 32687490]; CORO1C (BioGRID) [PMID 32687490]; CORO7 (BioGRID) [PMID 33961781]; CPS1 (BioGRID) [PMID 22939629]; CPSF7 (BioGRID) [PMID 32687490]; CREM (BioGRID) [PMID 35227662]; CRIP2 (BioGRID) [PMID 32687490]; CRISP3 (BioGRID) [PMID 32687490, 33961781]; CRK (BioGRID) [PMID 19380743, 31980649]; CRKL (BioGRID) [PMID 32687490]; CRY1 (BioGRID) [PMID 25756610]; CRY2 (BioGRID) [PMID 25756610]; CSDE1 (BioGRID) [PMID 32687490, 33961781]; CSF1R (BioGRID) [PMID 35384245]; CSK (BioGRID) [PMID 31980649].
HSPA1A interacts with CSNK2A1 (DIP/BioGRID) [PMID 20543829, 35271311]; CSNK2A2 (BioGRID) [PMID 35271311]; CSNK2B (DIP) [PMID 20543829]; CSRP2 (BioGRID) [PMID 32687490]; CSTF2T (BioGRID) [PMID 33961781]; CSTPP1 (BioGRID) [PMID 32687490]; CT45A2 (BioGRID) [PMID 32687490]; CTBP1 (BioGRID) [PMID 35831314]; CTNNA1 (HPRD) [PMID 16212417]; CTNNB1 (BioGRID/HPRD) [PMID 15492215, 16212417, 27684187]; CTNNBL1 (BioGRID) [PMID 32687490]; CTPS1 (BioGRID) [PMID 32687490]; CTSB (BioGRID) [PMID 32687490]; CTTN (IntAct/BioGRID) [PMID 28877994, 32687490]; CTTNBP2NL (BioGRID) [PMID 32687490, 33961781]; CTU1 (DIP) [PMID 19017811]; CTU2 (DIP) [PMID 19017811]; CUEDC2 (BioGRID) [PMID 33961781]; CUL1 (BioGRID) [PMID 21145461]; CUL2 (BioGRID) [PMID 21145461, 35831314]; CUL3 (BioGRID) [PMID 21145461, 35563538, 35831314]; CUL4A (BioGRID) [PMID 12481031, 21145461]; CUL4B (BioGRID) [PMID 21145461]; CUL5 (DIP/BioGRID) [PMID 19933325, 21145461]; CWC15 (BioGRID) [PMID 32687490].
HSPA1A interacts with CYLD (BioGRID) [PMID 27591049]; CYP2W1 (BioGRID) [PMID 33961781]; CYP51A1 (BioGRID) [PMID 32687490]; CZIB (BioGRID) [PMID 32687490]; DAB2 (BioGRID) [PMID 22323290]; DAG1 (BioGRID) [PMID 32687490]; DAP3 (BioGRID) [PMID 32687490]; DAPP1 (IntAct/BioGRID) [PMID 21988832]; DBNL (BioGRID) [PMID 33961781]; DCAF11 (BioGRID) [PMID 37689310]; DCAF13 (BioGRID) [PMID 32687490]; DCAF7 (DIP) [PMID 20543829]; DCLRE1B (BioGRID) [PMID 19411856]; DCPS (BioGRID) [PMID 32687490]; DCTN1 (BioGRID) [PMID 32687490]; DCTN2 (BioGRID) [PMID 32687490]; DCUN1D1 (BioGRID) [PMID 21145461]; DDI2 (BioGRID) [PMID 27114451]; DDR1 (BioGRID) [PMID 35384245]; DDR2 (BioGRID) [PMID 35384245]; DDRGK1 (BioGRID) [PMID 32160526, 32807901]; DDX1 (BioGRID) [PMID 22939629]; DDX18 (BioGRID) [PMID 32687490]; DDX21 (BioGRID) [PMID 32687490]; DDX3X (BioGRID) [PMID 32687490, 34445801].
HSPA1A interacts with DDX46 (BioGRID) [PMID 32687490]; DENND2D (BioGRID) [PMID 26186194]; DENND6A (BioGRID) [PMID 34079125]; DENR (BioGRID) [PMID 32687490]; DERL1 (BioGRID) [PMID 28137758]; DET1 (BioGRID) [PMID 37689310]; DHDH (BioGRID) [PMID 33961781]; DHFR2 (BioGRID) [PMID 34079125]; DHX15 (BioGRID) [PMID 32687490, 35831314]; DHX29 (BioGRID) [PMID 32687490]; DHX9 (BioGRID) [PMID 35831314]; DIABLO (BioGRID) [PMID 32687490]; DIS3L (IntAct/BioGRID) [PMID 20531386]; DLD (BioGRID) [PMID 32687490]; DLG1 (BioGRID) [PMID 32687490]; DLL3 (BioGRID) [PMID 33961781]; DMAP1 (HPRD) [PMID 12963728]; DNAJA1 (BioGRID/HPRD) [PMID 12150907, 21231916, 32687490, 33957083, 35271311]; DNAJA2 (BioGRID/HPRD) [PMID 10651811, 21231916, 32687490, 33957083]; DNAJA3 (BioGRID/HPRD) [PMID 11679576, 23698466]; DNAJA4 (BioGRID) [PMID 21231916, 33957083]; DNAJB1 (BioGRID/HPRD) [PMID 10593983, 14503850, 21231916, 32687490, 33957083, 35271311]; DNAJB11 (BioGRID/HPRD) [PMID 11584023]; DNAJB12 (BioGRID) [PMID 33957083]; DNAJB14 (BioGRID) [PMID 32687490, 33957083].
HSPA1A interacts with DNAJB2 (BioGRID) [PMID 32687490, 33957083, 33961781]; DNAJB4 (BioGRID) [PMID 21231916, 35148989, 35271311]; DNAJB5 (BioGRID) [PMID 21231916, 33957083]; DNAJB6 (BioGRID) [PMID 21231916, 33957083, 35271311]; DNAJB7 (BioGRID) [PMID 21231916]; DNAJB8 (BioGRID) [PMID 21231916, 33957083]; DNAJC11 (IntAct) [PMID 31550165]; DNAJC12 (BioGRID) [PMID 33957083]; DNAJC13 (BioGRID) [PMID 33957083, 33961781]; DNAJC16 (BioGRID) [PMID 33957083]; DNAJC3 (HPRD) [PMID 9920933]; DNAJC5 (BioGRID) [PMID 33957083]; DNAJC5B (BioGRID) [PMID 33957083]; DNAJC7 (IntAct/BioGRID) [PMID 12853476, 26496610, 32687490, 33957083, 35271311]; DNAJC9 (BioGRID) [PMID 32687490]; DNMBP (HPRD) [PMID 14506234]; DPH1 (BioGRID) [PMID 33961781]; DPH2 (BioGRID) [PMID 33961781]; DPYSL2 (BioGRID) [PMID 32687490, 35831314]; DPYSL4 (BioGRID) [PMID 32687490]; DRC3 (BioGRID) [PMID 33961781]; DSG1 (BioGRID) [PMID 32687490]; DSP (BioGRID) [PMID 32687490, 35831314]; DTYMK (BioGRID) [PMID 32687490]; DUSP6 (BioGRID) [PMID 31980649].
HSPA1A interacts with DVL2 (BioGRID) [PMID 32687490, 33961781, 34299191]; DVL3 (BioGRID) [PMID 32687490]; DYNC1H1 (IntAct/BioGRID) [PMID 26496610]; DYNC1I2 (BioGRID) [PMID 32687490]; DYRK2 (BioGRID) [PMID 19287380]; ECPAS (BioGRID) [PMID 20682791, 32687490]; EDF1 (BioGRID) [PMID 32687490]; EDRF1 (BioGRID) [PMID 33957083, 33961781]; EEF1A1 (IntAct/BioGRID) [PMID 20808282, 22939629, 32687490, 35831314]; EEF1D (BioGRID) [PMID 32687490]; EEF1G (BioGRID) [PMID 32687490]; EEF2 (IntAct/BioGRID/HPRD) [PMID 16263121, 20808282, 32687490, 33961781, 35831314]; EFHD2 (BioGRID) [PMID 32687490]; EFTUD2 (BioGRID) [PMID 28515276, 32687490]; EGFR (IntAct/BioGRID) [PMID 15657067, 20029029, 24189400, 24658140, 25241761, 25402006 and 2 more]; EIF1AX (BioGRID) [PMID 32687490]; EIF2AK2 (HPRD) [PMID 12397061]; EIF3A (BioGRID) [PMID 32687490]; EIF3C (BioGRID) [PMID 32687490]; EIF3E (BioGRID) [PMID 32687490]; EIF3G (BioGRID) [PMID 32687490]; EIF3H (HPRD) [PMID 16263121]; EIF3I (BioGRID) [PMID 32687490]; EIF3M (HPRD) [PMID 16263121]; EIF4A1 (BioGRID) [PMID 32687490].
HSPA1A interacts with EIF4A3 (BioGRID) [PMID 23084401]; EIF4B (BioGRID) [PMID 29228324, 32687490]; EIF4ENIF1 (BioGRID) [PMID 34133714]; EIF4G1 (HPRD) [PMID 10205060]; EIF4G2 (BioGRID) [PMID 33961781]; EIF4H (BioGRID) [PMID 32687490]; EIF5A (BioGRID) [PMID 32687490]; EIF5B (BioGRID) [PMID 32687490]; EIF6 (BioGRID) [PMID 22863883]; ELAVL1 (BioGRID) [PMID 19322201]; ELF2 (BioGRID) [PMID 33961781]; ELK1 (BioGRID) [PMID 31980649]; ELOC (BioGRID) [PMID 32687490, 35831314]; ELP4 (BioGRID) [PMID 33961781]; EMD (BioGRID) [PMID 23443559, 32687490]; EMSY (BioGRID) [PMID 32687490]; ENDOG (BioGRID) [PMID 33961781]; ENO1 (BioGRID) [PMID 32687490]; EP300 (IntAct) [PMID 20808282]; EP400 (HPRD) [PMID 12963728]; EPC1 (HPRD) [PMID 12963728]; EPHA1 (BioGRID) [PMID 35384245]; EPHA10 (BioGRID) [PMID 35384245]; EPHA2 (BioGRID) [PMID 32687490, 35384245]; EPHA3 (BioGRID) [PMID 35384245].
HSPA1A interacts with EPHA4 (BioGRID) [PMID 35384245]; EPHA5 (BioGRID) [PMID 35384245]; EPHA6 (BioGRID) [PMID 35384245]; EPHA7 (BioGRID) [PMID 35384245]; EPHA8 (BioGRID) [PMID 35384245]; EPHB2 (BioGRID) [PMID 35384245]; EPHB4 (BioGRID) [PMID 35384245]; EPHB6 (BioGRID) [PMID 35384245]; EPN1 (BioGRID) [PMID 33961781]; EPPK1 (BioGRID) [PMID 32687490]; EPRS1 (BioGRID) [PMID 35831314]; EPS15 (BioGRID) [PMID 19380743, 32687490]; ERBB2 (BioGRID) [PMID 31980649, 35384245]; ERBB3 (BioGRID) [PMID 24189400, 31980649, 35384245]; ERBIN (BioGRID) [PMID 32687490]; ERCC6L (BioGRID) [PMID 33961781]; ERCC8 (BioGRID) [PMID 29531219]; ERH (BioGRID) [PMID 32687490]; ERN1 (DIP) [PMID 20625543]; ERO1A (BioGRID) [PMID 32687490]; ERRFI1 (BioGRID) [PMID 24189400]; ESR1 (IntAct/BioGRID) [PMID 21182205, 27483141]; ESR2 (IntAct) [PMID 21182203]; ESRRB (BioGRID) [PMID 24189400]; ESS2 (BioGRID) [PMID 33961781].
HSPA1A interacts with ESYT1 (BioGRID) [PMID 32687490]; ETFA (BioGRID) [PMID 32687490]; EWSR1 (BioGRID) [PMID 29884807]; EXOSC8 (BioGRID) [PMID 32687490]; EZH2 (BioGRID) [PMID 24457600, 36517590]; EZHIP (BioGRID) [PMID 32687490]; EZR (IntAct/BioGRID) [PMID 29568061, 32687490]; F12 (BioGRID) [PMID 33961781]; F2RL1 (BioGRID) [PMID 28298427]; FABP5 (BioGRID) [PMID 32687490]; FAF1 (IntAct/BioGRID) [PMID 23414517, 28443643, 32687490, 33961781, 35704671]; FAM114A2 (BioGRID) [PMID 32687490]; FAM50A (BioGRID) [PMID 32687490]; FAM83F (BioGRID) [PMID 33961781]; FAM98B (BioGRID) [PMID 32687490]; FANCC (BioGRID/HPRD) [PMID 11500375, 12397061, 14499622]; FANCD2 (BioGRID) [PMID 31180492]; FASN (BioGRID/HPRD) [PMID 16263121, 32687490, 35831314]; FAU (BioGRID) [PMID 32687490]; FBL (BioGRID) [PMID 32687490]; FBP1 (BioGRID) [PMID 32041737]; FBXL15 (BioGRID) [PMID 33961781]; FBXO6 (BioGRID) [PMID 22268729]; FBXW7 (BioGRID) [PMID 33658012]; FCHSD1 (BioGRID) [PMID 19041431].
HSPA1A interacts with FCSK (BioGRID) [PMID 33961781]; FEN1 (BioGRID) [PMID 32687490]; FGD5 (BioGRID) [PMID 33762435]; FGFR1 (BioGRID) [PMID 35384245]; FGFR2 (BioGRID) [PMID 35384245]; FGFR3 (BioGRID) [PMID 21487019, 35384245]; FGFR4 (BioGRID) [PMID 35384245]; FHL1 (BioGRID) [PMID 32687490]; FHL2 (BioGRID) [PMID 32687490]; FKBP4 (BioGRID) [PMID 32687490]; FLCN (BioGRID) [PMID 27353360]; FLNA (BioGRID/HPRD) [PMID 16263121, 32687490]; FLNB (BioGRID) [PMID 32687490, 35831314]; FLNC (BioGRID) [PMID 32687490]; FLT1 (BioGRID) [PMID 35384245]; FLT3 (BioGRID) [PMID 35384245]; FLT4 (BioGRID) [PMID 35384245]; FLYWCH2 (BioGRID) [PMID 33961781]; FMNL1 (BioGRID) [PMID 23182705]; FN1 (IntAct/BioGRID) [PMID 19738201]; FNBP1 (BioGRID) [PMID 19041431]; FNBP1L (BioGRID) [PMID 32687490]; FNBP4 (BioGRID) [PMID 33961781]; FNDC3A (BioGRID) [PMID 32963011]; FNIP1 (BioGRID) [PMID 27353360].
HSPA1A interacts with FNIP2 (BioGRID) [PMID 27353360]; FOS (IntAct/BioGRID) [PMID 20195357]; FOXK1 (BioGRID) [PMID 32687490]; FOXP3 (BioGRID) [PMID 23973223]; FRYL (BioGRID) [PMID 32687490]; FSCN1 (BioGRID) [PMID 33961781]; FUS (BioGRID) [PMID 29884807]; FXR1 (BioGRID) [PMID 32687490]; FYN (BioGRID) [PMID 31980649]; G3BP1 (BioGRID) [PMID 32687490]; G6PD (BioGRID) [PMID 32687490]; GAB1 (BioGRID) [PMID 31980649]; GABARAP (IntAct) [PMID 20562859]; GABARAPL1 (IntAct) [PMID 20562859]; GABARAPL2 (IntAct) [PMID 20562859]; GABRA1 (BioGRID) [PMID 36030824]; GAK (BioGRID) [PMID 33961781]; GALE (BioGRID) [PMID 32687490]; GAN (BioGRID) [PMID 26460568]; GAPDH (BioGRID/HPRD) [PMID 16263121, 32687490, 35831314]; GAPVD1 (BioGRID) [PMID 33961781]; GARS1 (BioGRID) [PMID 32687490, 35831314]; GART (BioGRID) [PMID 35831314]; GATA1 (IntAct) [PMID 17167422]; GATA4 (BioGRID) [PMID 35182466].
HSPA1A interacts with GBA1 (BioGRID) [PMID 34644545]; GBF1 (BioGRID) [PMID 32687490]; GCN1 (BioGRID) [PMID 22939629, 32687490]; GDI1 (BioGRID) [PMID 32687490]; GDI2 (BioGRID) [PMID 32687490, 35271311]; GEMIN5 (BioGRID) [PMID 32687490]; GET3 (BioGRID) [PMID 32687490]; GGCT (BioGRID) [PMID 32687490]; GJA1 (BioGRID) [PMID 35391932]; GJD3 (BioGRID) [PMID 34079125]; GLDC (BioGRID) [PMID 34244482]; GMDS (BioGRID) [PMID 33957083]; GMFB (BioGRID) [PMID 33961781]; GMNN (BioGRID) [PMID 33961781]; GNAI1 (BioGRID) [PMID 32687490]; GNAI2 (BioGRID/HPRD) [PMID 16263121, 32687490]; GNAI3 (BioGRID) [PMID 32687490]; GNAO1 (BioGRID) [PMID 32687490]; GNAS (BioGRID) [PMID 32687490]; GNB1 (BioGRID) [PMID 32687490]; GNB2 (BioGRID) [PMID 33961781, 37689310]; GPI (BioGRID) [PMID 32687490]; GPKOW (BioGRID) [PMID 32687490]; GPN1 (BioGRID) [PMID 32687490]; GPR37 (BioGRID/HPRD) [PMID 12150907].
HSPA1A interacts with GPRC5A (BioGRID) [PMID 32687490]; GPRIN1 (BioGRID) [PMID 32687490]; GPS1 (BioGRID) [PMID 32687490]; GRB10 (BioGRID) [PMID 31980649]; GRB2 (BioGRID) [PMID 19380743, 31980649]; GRIN1 (HPRD) [PMID 10862698]; GRIN2D (HPRD) [PMID 10862698]; GRIP1 (BioGRID) [PMID 33961781]; GRIPAP1 (BioGRID) [PMID 32687490]; GRPEL1 (BioGRID) [PMID 32687490]; GSK3B (IntAct/BioGRID) [PMID 21985244, 30711629]; GSPT1 (BioGRID) [PMID 32687490, 35831314]; GSTM3 (BioGRID) [PMID 35831314]; GUCY2D (BioGRID) [PMID 33961781]; GZMA (IntAct) [PMID 18485875]; H1-0 (BioGRID) [PMID 32687490]; H1-1 (BioGRID) [PMID 32687490]; H2AC11 (BioGRID) [PMID 32687490]; H2AC13 (BioGRID) [PMID 32687490]; H2AC15 (BioGRID) [PMID 32687490]; H2AC16 (BioGRID) [PMID 32687490]; H2AC17 (BioGRID) [PMID 32687490]; H2AC18 (BioGRID) [PMID 32687490]; H2AC19 (BioGRID) [PMID 32687490]; H2AC4 (BioGRID) [PMID 27248496].
HSPA1A interacts with H2AC8 (BioGRID) [PMID 27248496]; H2AX (IntAct/BioGRID) [PMID 20000738]; H2AZ1 (IntAct/BioGRID) [PMID 21536655, 32687490]; H2BC11 (BioGRID) [PMID 32687490]; H2BC18 (BioGRID) [PMID 32687490]; H3C13 (BioGRID) [PMID 29104064]; H3C14 (BioGRID) [PMID 29104064]; H3C15 (BioGRID) [PMID 29104064]; H4C1 (BioGRID) [PMID 27248496, 30804502]; H4C11 (BioGRID) [PMID 27248496, 30804502]; H4C12 (BioGRID) [PMID 27248496, 30804502]; H4C13 (BioGRID) [PMID 27248496, 30804502]; H4C14 (BioGRID) [PMID 27248496, 30804502]; H4C15 (BioGRID) [PMID 27248496, 30804502]; H4C16 (BioGRID) [PMID 27248496, 30804502]; H4C2 (BioGRID) [PMID 27248496, 30804502]; H4C3 (BioGRID) [PMID 27248496, 30804502]; H4C4 (BioGRID) [PMID 27248496, 30804502]; H4C5 (BioGRID) [PMID 27248496, 30804502]; H4C6 (BioGRID) [PMID 27248496, 30804502]; H4C8 (BioGRID) [PMID 27248496, 30804502]; H4C9 (BioGRID) [PMID 27248496, 30804502]; HADHA (BioGRID) [PMID 32687490]; HAP1 (BioGRID) [PMID 10629618]; HAT1 (BioGRID) [PMID 22863883, 32687490].